Organism: Homo sapiens
Source: Enrichr library Rummagene kinases
Set type: gene sets mined from supplementary tables of open-access papers
Resource: https://rummagene.com/

Genes (27):
- PTK2B (protein tyrosine kinase 2 beta)
- GREB1L (GREB1 like retinoic acid receptor coactivator)
- GYPA (glycophorin A (MNS blood group))
- MACROD1 (mono-ADP ribosylhydrolase 1)
- DNAH8 (dynein axonemal heavy chain 8)
- PKHD1 (PKHD1 ciliary IPT domain containing fibrocystin/polyductin)
- UPK1B (uroplakin 1B)
- OAT (ornithine aminotransferase)
- PROSER1 (proline and serine rich 1)
- CSMD1 (CUB and Sushi multiple domains 1)
- OPRK1 (opioid receptor kappa 1)
- SBSPON (somatomedin B and thrombospondin type 1 domain containing)
- SLC5A8 (solute carrier family 5 member 8)
- DGKQ (diacylglycerol kinase theta)
- GYPB (glycophorin B (MNS blood group))
- SCN3B (sodium voltage-gated channel beta subunit 3)
- LCN10 (lipocalin 10)
- CRTAP (cartilage associated protein)
- KIZ (kizuna centrosomal protein)
- ALDH3B2 (aldehyde dehydrogenase 3 family member B2)
- CCL20 (C-C motif chemokine ligand 20)
- GYPE (glycophorin E (MNS blood group))
- POU4F2 (POU class 4 homeobox 2)
- ABCB1 (ATP binding cassette subfamily B member 1)
- SUGCT (succinyl-CoA:glutarate-CoA transferase)
- DAPK1 (death associated protein kinase 1)
- SVOP (SV2 related protein)

Gene list: PMC10243915-uxad037 Suppl Supplementary Table S1B-Table s3b.pdf-288-SRPK1 SRPK1
Study: PMC10243915
